Organism: Homo sapiens
Source: DisGeNET, all sources
Class: Disease or Syndrome

Score below 0.1, mostly text-mined (8):
- ALB (albumin)
- CEACAM5 (CEA cell adhesion molecule 5)
- EGFR (epidermal growth factor receptor)
- IL6 (interleukin 6)
- SERPINE1 (serpin family E member 1)
- VEGFA (vascular endothelial growth factor A)
- CEP72 (centrosomal protein 72)
- MUC16 (mucin 16, cell surface associated)

Disease: Hydrothorax
UMLS: C0020312
